xylan metabolic process
Arabidopsis thaliana, Gene Ontology annotations

The chemical reactions and pathways involving xylan, a polymer containing a beta-1,4-linked D-xylose backbone.

Identifier: GO:0045491
Synonyms: xylan metabolism
Parent terms: is a polysaccharide metabolic process
Child terms with annotated genes: glucuronoxylan metabolic process (12); xylan biosynthetic process (43); xylan catabolic process (20)
Aspect: biological process
Evidence codes: IBA biological aspect of ancestor; IDA direct assay; IMP mutant phenotype

Genes annotated directly (14):
- AT1G28240 (strawberry notch protein (DUF616)): involved in, IMP PMID:30228108; IBA
- AT2G41640 (Glycosyltransferase family 61 protein): involved in, IDA PMID:41001967
- AT3G18180 (Glycosyltransferase family 61 protein): involved in, IDA PMID:41001967
- AT3G57380 (Glycosyltransferase family 61 protein): involved in, IDA PMID:41001967
- GXM2 (glucuronoxylan 4-O-methyltransferase-like protein (DUF579)): acts upstream of or within, IMP PMID:23045523
- GXM3 (glucuronoxylan 4-O-methyltransferase-like protein (DUF579)): acts upstream of or within, IMP PMID:23045523
- GXMT1 (glucuronoxylan 4-O-methyltransferase-like protein (DUF579)): acts upstream of or within, IMP PMID:23045523
- IRX14 (Nucleotide-diphospho-sugar transferases superfamily protein): involved in, IMP PMID:30228108
- NAC101 (NAC-domain protein 101): involved in, IMP PMID:20488898
- RWA1 (O-acetyltransferase family protein): involved in, IMP PMID:21673009; IMP PMID:24019426
- RWA2 (O-acetyltransferase family protein): involved in, IMP PMID:21673009; IMP PMID:24019426
- RWA3 (O-acetyltransferase family protein): involved in, IMP PMID:21673009; IMP PMID:24019426
- RWA4 (O-acetyltransferase family protein): involved in, IMP PMID:21673009; IMP PMID:24019426
- VND7 (vascular related NAC-domain protein 7): involved in, IMP PMID:20488898

Further genes annotated to more specific terms (55):
- AT4G24910 (glucuronoxylan 4-O-methyltransferase-like protein (DUF579))
- PGSIP5 (plant glycogenin-like starch initiation protein 5)
- IRX15-L (IRREGULAR XYLEM protein (DUF579))
- BXL3 (beta-xylosidase 3)
- UXS5 (UDP-XYL synthase 5)
- ASD1 (alpha-L-arabinofuranosidase 1)
- AT1G10050 (glycosyl hydrolase family 10 protein / carbohydrate-binding domain-containing protein)
- AT3G03210 (Pmr5/Cas1p GDSL/SGNH-like acyl-esterase family protein)
- AT4G08160 (glycosyl hydrolase family 10 protein / carbohydrate-binding domain-containing protein)
- AT1G68470 (Exostosin family protein)
- IRX9 (Nucleotide-diphospho-sugar transferases superfamily protein)
- AT4G38300 (glycosyl hydrolase family 10 protein)
- AT2G15440 (polysaccharide biosynthesis protein (DUF579))
- BXL2 (beta-xylosidase 2)
- AT5G10560 (Glycosyl hydrolase family protein)
- XYL4 (beta-D-xylosidase 4)
- IRX9-L (Nucleotide-diphospho-sugar transferases superfamily protein)
- AT1G78060 (Glycosyl hydrolase family protein)
- PARVUS (Nucleotide-diphospho-sugar transferases superfamily protein)
- UXS3 (UDP-glucuronic acid decarboxylase 3)
- TBL33 (TRICHOME BIREFRINGENCE-LIKE 33)
- AT4G33820 (Glycosyl hydrolase superfamily protein)
- PGSIP4 (plant glycogenin-like starch initiation protein 4)
- AT1G67330 (glucuronoxylan 4-O-methyltransferase-like protein (DUF579))
- GUT1 (Exostosin family protein)
- RXF12 (glycosyl hydrolase family 10 protein / carbohydrate-binding domain-containing protein)
- TBL3 (trichome birefringence-like protein (DUF828))
- AT5G09700 (Glycosyl hydrolase family protein)
- TBL14 (TRICHOME BIREFRINGENCE-LIKE 14)
- TBL34 (TRICHOME BIREFRINGENCE-LIKE 34)
- TBL16 (TRICHOME BIREFRINGENCE-LIKE 16)
- AT4G33860 (Glycosyl hydrolase family 10 protein)
- AT1G27930 (glucuronoxylan 4-O-methyltransferase-like protein (DUF579))
- TBL35 (TRICHOME BIREFRINGENCE-LIKE 35)
- F8H (glucuronoxylan glucuronosyltransferase, putative)
- PGSIP2 (plant glycogenin-like starch initiation protein 2)
- ESK1 (trichome birefringence-like protein (DUF828))
- AT2G14690 (Glycosyl hydrolase superfamily protein)
- AT1G71690 (glucuronoxylan 4-O-methyltransferase-like protein (DUF579))
- AT3G19620 (Glycosyl hydrolase family protein)
- PGSIP3 (plant glycogenin-like starch initiation protein 3)
- GUT2 (Exostosin family protein)
- GAUT12 (galacturonosyltransferase 12)
- XYL1 (alpha-xylosidase 1)
- TBL15 (TRICHOME BIREFRINGENCE-LIKE 15)
- IRX14-L (Nucleotide-diphospho-sugar transferases superfamily protein)
- PGSIP1 (plant glycogenin-like starch initiation protein 1)
- IRX15 (IRREGULAR XYLEM protein (DUF579))
- FRA8 (Exostosin family protein)
- BXL1 (beta-xylosidase 1)
- AT4G33830 (Glycosyl hydrolase family 10 protein)
- TBL32 (TRICHOME BIREFRINGENCE-LIKE 32)
- TBL31 (trichome birefringence-like protein (DUF828))
- AT4G33810 (Glycosyl hydrolase superfamily protein)
- ASD2 (alpha-L-arabinofuranosidase 2)
